Structure: mitotic domain 13
Species: Drosophila melanogaster
Database: Alliance of Genome Resources curated wild-type expression
Description: Bilaterally paired mitotic domain that, along with mitotic domain 22, forms a pouch-like invagination beneath the posterior tip of the elongating germ band which holds the pole cells. The cells of mitotic domain 13 form a ring around the opening of the pouch.
Identifier: FBbt:00000072
Synonyms: mitotic domain delta14-13
Parent terms: is a mitotic domain; part of stage 8 embryo

Genes expressed here (1):
- mod (modulo): (embryonic stage 8, immunohistochemistry) PMID:1425581; (embryonic stage 10, immunohistochemistry) PMID:1425581; 1 more
